Gene set: Cardiac fibrosis
Species: Homo sapiens
Database: Enrichr library DisGeNET
Set type: genes associated with a disease
Resource: https://www.disgenet.org

Genes (95):
- GCG (glucagon)
- MPO (myeloperoxidase)
- REN (renin)
- MSTN (myostatin)
- SRF (serum response factor)
- IGF1 (insulin like growth factor 1)
- KITLG (KIT ligand)
- ATG5 (autophagy related 5)
- IL17RA (interleukin 17 receptor A)
- MIR98 (microRNA 98)
- DAG1 (dystroglycan 1)
- VCAM1 (vascular cell adhesion molecule 1)
- CYP11B2 (cytochrome P450 family 11 subfamily B member 2)
- RO60 (Ro60, Y RNA binding protein)
- MAP3K13 (mitogen-activated protein kinase kinase kinase 13)
- ALOX15 (arachidonate 15-lipoxygenase)
- IL10 (interleukin 10)
- ITGA8 (integrin subunit alpha 8)
- ATP6AP2 (ATPase H+ transporting accessory protein 2)
- SLC35G1 (solute carrier family 35 member G1)
- PDGFD (platelet derived growth factor D)
- SERPINE1 (serpin family E member 1)
- SCN5A (sodium voltage-gated channel alpha subunit 5)
- PLN (phospholamban)
- SLC6A4 (solute carrier family 6 member 4)
- GRK5 (G protein-coupled receptor kinase 5)
- IL16 (interleukin 16)
- MIR29B1 (microRNA 29b-1)
- TNF (tumor necrosis factor)
- NOX4 (NADPH oxidase 4)
- ADGRL4 (adhesion G protein-coupled receptor L4)
- MIR126 (microRNA 126)
- JTB (jumping translocation breakpoint)
- NR4A1 (nuclear receptor subfamily 4 group A member 1)
- KLK1 (kallikrein 1)
- RASAL1 (RAS protein activator like 1)
- DCN (decorin)
- F2RL1 (F2R like trypsin receptor 1)
- MAPK3 (mitogen-activated protein kinase 3)
- AGT (angiotensinogen)
- ANGPT2 (angiopoietin 2)
- CCL2 (C-C motif chemokine ligand 2)
- PPIG (peptidylprolyl isomerase G)
- MIR18A (microRNA 18a)
- PRAP1 (proline rich acidic protein 1)
- TNFRSF1A (TNF receptor superfamily member 1A)
- MRTFA (myocardin related transcription factor A)
- HGF (hepatocyte growth factor)
- OGG1 (8-oxoguanine DNA glycosylase)
- ABCC6 (ATP binding cassette subfamily C member 6)
- SOX9 (SRY-box transcription factor 9)
- STAT3 (signal transducer and activator of transcription 3)
- CYP2J2 (cytochrome P450 family 2 subfamily J member 2)
- TNFRSF12A (TNF receptor superfamily member 12A)
- MMP9 (matrix metallopeptidase 9)
- DDR2 (discoidin domain receptor tyrosine kinase 2)
- MINDY3 (MINDY lysine 48 deubiquitinase 3)
- CYBB (cytochrome b-245 beta chain)
- MIR29A (microRNA 29a)
- VPS51 (VPS51 subunit of GARP complex)
- PLG (plasminogen)
- SMAD3 (SMAD family member 3)
- HSF1 (heat shock transcription factor 1)
- TGFB1 (transforming growth factor beta 1)
- ITGA2 (integrin subunit alpha 2)
- RETN (resistin)
- HIF1A (hypoxia inducible factor 1 subunit alpha)
- VEGFA (vascular endothelial growth factor A)
- NR3C2 (nuclear receptor subfamily 3 group C member 2)
- FSTL3 (follistatin like 3)
- NR1I2 (nuclear receptor subfamily 1 group I member 2)
- SMAD2 (SMAD family member 2)
- UTS2 (urotensin 2)
- F3 (coagulation factor III, tissue factor)
- CASP8 (caspase 8)
- ACE (angiotensin I converting enzyme)
- ATF3 (activating transcription factor 3)
- MIR21 (microRNA 21)
- NOTCH2 (notch receptor 2)
- PLAU (plasminogen activator, urokinase)
- TIMP2 (TIMP metallopeptidase inhibitor 2)
- EDN1 (endothelin 1)
- IL17A (interleukin 17A)
- IL6 (interleukin 6)
- DECR1 (2,4-dienoyl-CoA reductase 1)
- TRPC6 (transient receptor potential cation channel subfamily C member 6)
- CCN2 (cellular communication network factor 2)
- FOXO3 (forkhead box O3)
- MIR29B2 (microRNA 29b-2)
- AARS1 (alanyl-tRNA synthetase 1)
- SPP1 (secreted phosphoprotein 1)
- IL4 (interleukin 4)
- NPR1 (natriuretic peptide receptor 1)
- AARS2 (alanyl-tRNA synthetase 2, mitochondrial)
- CRP (C-reactive protein)
